Organism: Mus musculus
Source: Mouse Genome Informatics, Mammalian Phenotype annotations of single-gene genotypes

Genes whose perturbation gives this phenotype (4):
- Umod (uromodulin): Umod<tm1Kuma>/Umod<tm1Kuma> PMID:15522986; Umod<Urehd1>/Umod<+> PMID:23748428
- Clcnkb (chloride channel, voltage-sensitive Kb): Clcnkb<tm1.1Doel>/Clcnkb<tm1.1Doel> PMID:27335120
- Invs (inversin): Invs<inv>/Invs<inv> PMID:15213262
- Mks1 (MKS transition zone complex subunit 1): Mks1<krc>/Mks1<krc> PMID:19776033

Phenotype: abnormal loop of Henle ascending limb thick segment morphology
any structural anomaly of the distal sub-portion of the ascending loop of Henle which is lined by simple cuboidal epithelium and enters the renal cortex to empty a hypotonic filtrate into the distal convoluted tubule
Identifier: MP:0011344
Synonyms: abnormal ansa nephroni ascending limb thick segment morphology; abnormal distal straight tubule morphology; abnormal thick ascending limb of Henle's loop morphology; abnormal thick ascending limb of loop of Henle morphology
Parent terms: is a abnormal loop of Henle ascending limb morphology
